microRNA set: Bbc3
Species: Mus musculus
Database: miEAA, miRTarBase mature

microRNAs (12):
mmu-miR-342-3p, mmu-miR-329-3p, mmu-miR-466f-3p, mmu-miR-377-3p, mmu-miR-29b-3p, mmu-miR-24-3p, mmu-miR-466o-3p, mmu-miR-27a-3p, mmu-miR-362-3p, mmu-miR-466m-3p, mmu-miR-466i-3p, mmu-miR-23a-3p
